# abnormal autonomic nervous system morphology

Organism: Homo sapiens
Source: Harmonizome dataset HPO Gene-Disease Associations
Set type: phenotype
Association: gene-phenotype associations by mapping disease genes to disease phenotypes
Measurement: association by data aggregation

A structural abnormality of the autonomic nervous system. (Human Phenotype Ontology, HP_0012331)

Genes (97):
ACTG2, AHI1, ARL13B, ARL6, ARVCF, ARX, ASCL1, ATRX, B3GALT6, B9D1, BBS1, BBS10, BBS12, BBS2, BBS4, BBS5, BBS7, BBS9, BDNF, BRCA2, BRIP1, CC2D2A, CEP290, CEP41, COMT,
CPLANE1, CREBBP, CSPP1, DDX59, DHCR7, ECE1, EDN3, EDNRB, ERCC4, FANCA, FANCB, FANCC, FANCD2, FANCE, FANCF, FANCG, FANCI, FANCL, FANCM, FOXF1, GATA1, GDNF, GJB2, GJB6, GLI3,
GP1BB, HIRA, IFT27, INPP5E, KIF7, KIFBP, KIT, L1CAM, LZTFL1, MBTPS2, MITF, MKKS, MKS1, NAA10, NPHP1, NRTN, OFD1, PALB2, PAX3, PDE6D, PHOX2B, PIGV, RAD51C, RET, RMRP,
RPGRIP1L, SALL4, SF3B4, SLC6A8, SLX4, SNAI2, SOX10, TBX1, TCTN1, TCTN2, TCTN3, TMEM138, TMEM216, TMEM231, TMEM237, TMEM67, TRIM32, TTC8, UFD1, WDPCP, ZEB2, ZNF423

Link: http://compbio.charite.de/hpoweb/showterm?id=HP:0012331
